# mucinous adenocarcinoma

Organism: Homo sapiens
Source: Rat Genome Database disease ontology annotations
Evidence codes: EXP inferred from experiment; IDA direct assay; IEP expression pattern

An adenocarcinoma that derives from epithelial cells originating in glandular tissue, which produce mucin.

Genes annotated directly (7):
- HOXD9 (homeobox D9): EXP from CTD PMID:26075790
- MUC1 (mucin 1, cell surface associated): IDA PMID:20357691
- MUC2 (mucin 2, oligomeric mucus/gel-forming): IEP PMID:12717243; IEP PMID:15048136; IEP PMID:17708554; 1 more
- MUC4 (mucin 4, cell surface associated): severity, IEP PMID:17079945
- MUC5AC (mucin 5AC, oligomeric mucus/gel-forming): IEP PMID:17708554; IEP PMID:19954814 | disease progression, IEP PMID:10227724
- MUC6 (mucin 6, oligomeric mucus/gel-forming (gene/pseudogene)): IEP PMID:15998373
- ZFHX3 (zinc finger homeobox 3): IEP PMID:28713972

Further genes annotated to more specific terms (3):
- KRAS (KRas proto-oncogene, GTPase)
- STK11 (serine/threonine kinase 11)
- TP53 (tumor protein p53)

Identifier: DOID:3030
Synonyms: Colloid Carcinoma; colloid carcinomas; Mucinous Adenocarcinomas; Mucinous Carcinoma; mucinous carcinomas; mucin-producing adenocarcinoma
Parent terms: is a adenocarcinoma; is a Cystic, Mucinous, and Serous Neoplasms
Child terms with annotated genes: ovarian mucinous adenocarcinoma (2); cervical mucinous adenocarcinoma (1)
